# SFPQ

Organism: Homo sapiens
Source: miEAA, NPInter mature

microRNAs (305):
hsa-miR-29a-5p, hsa-miR-199a-5p, hsa-miR-340-3p, hsa-miR-219a-5p, hsa-miR-18a-3p, hsa-miR-186-3p, hsa-miR-373-3p, hsa-miR-6088, hsa-miR-93-3p, hsa-miR-369-3p, hsa-miR-495-3p, hsa-miR-561-3p, hsa-miR-346, hsa-miR-497-3p, hsa-miR-4293, hsa-miR-145-3p, hsa-miR-137-3p, hsa-miR-3126-3p, hsa-miR-338-3p, hsa-miR-2276-3p, hsa-miR-3146, hsa-miR-520a-5p, hsa-miR-148b-3p, hsa-miR-133a-3p, hsa-miR-583,
hsa-miR-1-3p, hsa-miR-27a-3p, hsa-miR-670-5p, hsa-miR-378h, hsa-miR-10b-3p, hsa-miR-30b-3p, hsa-miR-374a-3p, hsa-miR-361-3p, hsa-miR-1305, hsa-miR-548f-3p, hsa-miR-876-3p, hsa-miR-660-5p, hsa-miR-335-3p, hsa-miR-875-3p, hsa-miR-412-3p, hsa-miR-339-5p, hsa-miR-3129-5p, hsa-miR-342-3p, hsa-miR-606, hsa-miR-33b-3p, hsa-miR-132-3p, hsa-miR-1226-3p, hsa-miR-4278, hsa-miR-559, hsa-miR-101-3p,
hsa-miR-3144-3p, hsa-miR-370-3p, hsa-miR-31-3p, hsa-miR-506-3p, hsa-miR-539-5p, hsa-miR-329-3p, hsa-miR-200c-3p, hsa-miR-130a-3p, hsa-miR-367-3p, hsa-miR-548d-3p, hsa-miR-337-3p, hsa-miR-624-3p, hsa-miR-206, hsa-miR-4429, hsa-miR-19b-1-5p, hsa-miR-15b-5p, hsa-miR-331-3p, hsa-miR-1200, hsa-miR-570-3p, hsa-miR-32-3p, hsa-miR-92b-3p, hsa-miR-379-3p, hsa-miR-330-3p, hsa-miR-587, hsa-miR-181b-3p,
hsa-miR-378a-3p, hsa-miR-586, hsa-miR-302d-3p, hsa-miR-10a-3p, hsa-miR-1279, hsa-miR-509-3-5p, hsa-miR-363-5p, hsa-miR-362-5p, hsa-miR-133b, hsa-miR-130b-3p, hsa-miR-7-2-3p, hsa-miR-200b-3p, hsa-miR-433-3p, hsa-miR-526b-3p, hsa-miR-600, hsa-miR-491-3p, hsa-miR-3133, hsa-miR-4305, hsa-miR-1302, hsa-miR-18b-5p, hsa-miR-376c-3p, hsa-miR-125a-3p, hsa-miR-216a-3p, hsa-miR-324-3p, hsa-miR-744-3p,
hsa-miR-450a-1-3p, hsa-miR-494-3p, hsa-miR-125b-5p, hsa-miR-374b-3p, hsa-miR-885-3p, hsa-miR-27b-3p, hsa-miR-4319, hsa-miR-140-3p, hsa-miR-4254, hsa-miR-150-3p, hsa-miR-1248, hsa-miR-1976, hsa-miR-382-5p, hsa-miR-195-3p, hsa-miR-138-1-3p, hsa-miR-520c-3p, hsa-miR-2116-3p, hsa-miR-30a-3p, hsa-miR-320c, hsa-miR-2110, hsa-miR-548x-3p, hsa-miR-3681-3p, hsa-miR-548e-3p, hsa-miR-23c, hsa-miR-4315,
hsa-miR-4271, hsa-miR-509-3p, hsa-miR-194-3p, hsa-miR-323a-3p, hsa-miR-548a-5p, hsa-miR-550a-3p, hsa-miR-300, hsa-miR-146b-5p, hsa-miR-590-3p, hsa-miR-516a-3p, hsa-miR-193b-3p, hsa-miR-3179, hsa-miR-4735-5p, hsa-miR-5688, hsa-miR-224-5p, hsa-miR-545-3p, hsa-miR-607, hsa-miR-106b-3p, hsa-miR-656-3p, hsa-miR-409-5p, hsa-miR-5590-3p, hsa-miR-16-1-3p, hsa-miR-146a-3p, hsa-miR-527, hsa-miR-487a-3p,
hsa-miR-17-3p, hsa-miR-6835-3p, hsa-miR-199b-5p, hsa-miR-320e, hsa-miR-138-2-3p, hsa-miR-634, hsa-miR-128-3p, hsa-miR-142-3p, hsa-miR-877-3p, hsa-miR-520e-3p, hsa-miR-205-5p, hsa-miR-6807-3p, hsa-miR-1913, hsa-miR-200a-3p, hsa-miR-548i, hsa-miR-372-3p, hsa-miR-4676-3p, hsa-miR-302b-3p, hsa-miR-301b-3p, hsa-miR-30c-1-3p, hsa-miR-299-3p, hsa-miR-30d-3p, hsa-miR-7-1-3p, hsa-miR-153-3p, hsa-miR-212-5p,
hsa-miR-1277-3p, hsa-miR-149-3p, hsa-miR-340-5p, hsa-miR-511-5p, hsa-miR-188-3p, hsa-miR-548c-3p, hsa-miR-1179, hsa-miR-758-3p, hsa-miR-448, hsa-miR-490-3p, hsa-miR-23a-3p, hsa-miR-424-5p, hsa-miR-548o-3p, hsa-miR-548g-3p, hsa-miR-200b-5p, hsa-miR-493-5p, hsa-miR-29b-2-5p, hsa-miR-3125, hsa-miR-520b-3p, hsa-miR-892c-3p, hsa-miR-1296-5p, hsa-miR-217-5p, hsa-miR-543, hsa-miR-374c-5p, hsa-miR-92a-1-5p,
hsa-miR-671-3p, hsa-miR-144-3p, hsa-miR-548w, hsa-miR-488-3p, hsa-miR-3666, hsa-miR-1243, hsa-miR-376a-3p, hsa-miR-548a-3p, hsa-miR-613, hsa-miR-3065-3p, hsa-miR-3163, hsa-miR-302e, hsa-miR-320b, hsa-miR-629-3p, hsa-miR-29c-3p, hsa-miR-301a-3p, hsa-miR-127-3p, hsa-miR-4311, hsa-miR-582-3p, hsa-miR-6893-3p, hsa-miR-454-3p, hsa-miR-3158-3p, hsa-miR-223-3p, hsa-miR-381-3p, hsa-miR-25-3p,
hsa-miR-365a-3p, hsa-miR-103a-2-5p, hsa-miR-7153-5p, hsa-miR-320d, hsa-miR-9-3p, hsa-miR-1297, hsa-miR-668-3p, hsa-miR-106a-3p, hsa-miR-4282, hsa-miR-4295, hsa-miR-365b-3p, hsa-miR-486-3p, hsa-miR-425-5p, hsa-miR-296-3p, hsa-miR-105-3p, hsa-miR-1229-3p, hsa-miR-548j-5p, hsa-miR-429, hsa-miR-520f-3p, hsa-miR-23b-3p, hsa-miR-3156-5p, hsa-miR-152-3p, hsa-miR-520d-5p, hsa-miR-542-3p, hsa-miR-26a-2-3p,
hsa-miR-944, hsa-miR-503-3p, hsa-miR-33a-3p, hsa-miR-889-3p, hsa-miR-4298, hsa-miR-141-3p, hsa-miR-224-3p, hsa-miR-193a-3p, hsa-miR-615-3p, hsa-miR-3148, hsa-miR-302a-3p, hsa-miR-1323, hsa-miR-139-3p, hsa-miR-410-3p, hsa-miR-455-3p, hsa-miR-6866-3p, hsa-miR-431-5p, hsa-miR-3153, hsa-miR-493-3p, hsa-miR-378i, hsa-miR-154-3p, hsa-miR-155-3p, hsa-miR-20b-3p, hsa-miR-30e-3p, hsa-miR-16-2-3p,
hsa-miR-4262, hsa-miR-518a-3p, hsa-miR-371a-3p, hsa-miR-551b-3p, hsa-miR-519d-3p, hsa-miR-516b-3p, hsa-miR-129-2-3p, hsa-miR-489-3p, hsa-miR-4276, hsa-miR-548u, hsa-miR-1252-5p, hsa-miR-548b-3p, hsa-miR-2909, hsa-miR-376b-3p, hsa-miR-452-3p, hsa-miR-20a-3p, hsa-miR-532-3p, hsa-miR-1263, hsa-miR-129-5p, hsa-miR-498-5p, hsa-miR-4279, hsa-miR-26b-3p, hsa-miR-655-3p, hsa-miR-5195-3p, hsa-miR-3143,
hsa-miR-1298-5p, hsa-miR-1304-5p, hsa-miR-29a-3p, hsa-miR-548h-5p, hsa-miR-135a-3p
